Organism: Homo sapiens
Source: miEAA, miRPathDB GO Biological process mature

microRNAs (2):
hsa-miR-100-5p hsa-miR-572

microRNA set: protein localization to chromosome telomeric region
